Gene list: cardiac conduction system development
Species: Homo sapiens
Database: Harmonizome dataset GO Biological Process Annotations 2023
Description: The process whose specific outcome is the progression of the cardiac conduction system over time, from its formation to the mature structure. The cardiac conduction system consists of specialized cardiomyocytes that regulate the frequency of heart beat. (Gene Ontology, GO_0003161)
Link: http://amigo.geneontology.org/amigo/term/GO_0003161
Set type: biological process
Association: gene-biological process associations from curated gene annotations
Measurement: association by literature curation

Genes (26):
- GJA1 (gap junction protein alpha 1)
- MAML1 (mastermind like transcriptional coactivator 1)
- HCN4 (hyperpolarization activated cyclic nucleotide gated potassium channel 4)
- HEY1 (hes related family bHLH transcription factor with YRPW motif 1)
- TBX18 (T-box transcription factor 18)
- GATA4 (GATA binding protein 4)
- NKX2-5 (NK2 homeobox 5)
- GATA6 (GATA binding protein 6)
- CACNA1G (calcium voltage-gated channel subunit alpha1 G)
- SHOX2 (SHOX homeobox 2)
- SMAD4 (SMAD family member 4)
- MSX2 (msh homeobox 2)
- MSX1 (msh homeobox 1)
- TBX5 (T-box transcription factor 5)
- SCN5A (sodium voltage-gated channel alpha subunit 5)
- HEY2 (hes related family bHLH transcription factor with YRPW motif 2)
- SMAD5 (SMAD family member 5)
- GJB6 (gap junction protein beta 6)
- BMP4 (bone morphogenetic protein 4)
- NPPA (natriuretic peptide A)
- GJA5 (gap junction protein alpha 5)
- GARS1 (glycyl-tRNA synthetase 1)
- NPPB (natriuretic peptide B)
- BMPR1A (bone morphogenetic protein receptor type 1A)
- MSC (musculin)
- NOTCH2 (notch receptor 2)
